UBE2N (Homo sapiens): relations recorded in MSigDB transcription factor motif sets

UBE2N has its expression controlled by EBF2; ELK1; ETV7; GABPA; GABPB1; GABPB2; MAZ; OR5I1; PAX6; PAX8; PITX2; SP1; STAT1; ZBTB14.